Gene list: corticosteroids and cardioprotection
Species: Homo sapiens
Database: Harmonizome dataset Biocarta Pathways
Link: http://cgap.nci.nih.gov/Pathways/BioCarta/h_gcrPathway
Set type: pathway
Association: protein-pathway associations from curated pathways
Measurement: association by literature curation

Genes (25):
- ADRB2 (adrenoceptor beta 2)
- RELA (RELA proto-oncogene, NF-kB subunit)
- GNAS (GNAS complex locus)
- HSP90AA1 (heat shock protein 90 alpha family class A member 1)
- NR3C1 (nuclear receptor subfamily 3 group C member 1)
- ANXA1 (annexin A1)
- CCL11 (C-C motif chemokine ligand 11)
- PIK3CA (phosphatidylinositol-4,5-bisphosphate 3-kinase catalytic subunit alpha)
- NOS3 (nitric oxide synthase 3)
- EDN1 (endothelin 1)
- PDPK1 (3-phosphoinositide dependent protein kinase 1)
- AKT1 (AKT serine/threonine kinase 1)
- CAMK2B (calcium/calmodulin dependent protein kinase II beta)
- CXCL12 (C-X-C motif chemokine ligand 12)
- CORIN (corin, serine peptidase)
- KNG1 (kininogen 1)
- GNGT1 (G protein subunit gamma transducin 1)
- GNB1 (G protein subunit beta 1)
- AGT (angiotensinogen)
- CCL4 (C-C motif chemokine ligand 4)
- PIK3R1 (phosphoinositide-3-kinase regulatory subunit 1)
- F2 (coagulation factor II, thrombin)
- CAV1 (caveolin 1)
- NPPA (natriuretic peptide A)
- BDKRB2 (bradykinin receptor B2)
